Organism: Homo sapiens
Source: TFLink, small-scale evidence

Targets (3):
- GCG (glucagon): inferred by curator [TRRUST]; PMID 29087512, 17426099
- INS (insulin): inferred by curator [TRED, TRRUST]; PMID 17202159, 29087512, 10601637, 17426099
- ISL1 (ISL LIM homeobox 1): inferred by curator [TRRUST]; PMID 29087512, 15161765

Transcription factor: PAX4 (paired box 4)
